# Macrophages, Colon

Organism: Mus musculus
Source: singleCellBase
Tissue: Colon

Markers, PMID 31375632 (9):
Gbp5, Gbp9, Gbp6, Gbp3, Gbp8, Gbp4, Gbp2, Gbp2b, Gbp7

Markers, PMID 30613266 (4):
Arg1, Bst1, Gpb2b, Ptprc

Markers, PMID 30613266 (5):
- Arg1 (arginase, liver)
- Ms4a7 (membrane-spanning 4-domains, subfamily A, member 7)
- Pmepa1 (prostate transmembrane protein, androgen induced 1)
- Ptprc (protein tyrosine phosphatase receptor type C)
- Sgk1 (serum/glucocorticoid regulated kinase 1)

Markers, PMID 32970988 (5):
- F4
- Itgae (integrin alpha E, epithelial-associated)
- Itgam (integrin alpha M)
- MHCII
- Zfp120 (zinc finger protein 120)

Markers, PMID 31375632 (13):
Fcgr4, H2-Ab1, Ccl5, Stat1, H2-DMb1, Cxcl9, Calhm6, Ccl8, Il2rg, H2-Eb1, H2-DMa, Cxcl10, H2-Aa

Markers, PMID 32970988 (6):
- F4
- Fcgr1 (Fc receptor, IgG, high affinity I)
- Itgam (integrin alpha M)
- MHCII
- Ptprc (protein tyrosine phosphatase receptor type C)
- Zfp120 (zinc finger protein 120)

Subtypes: Activated human macrophages; Arg1A macrophage; Arg1B macrophage; Interstitial macrophages; Macrophages with an M1-type signature
Papers: Immuno-PET identifies the myeloid compartment as a key contributor to the outcome of the antitumor response under PD-1 blockade | Arg1 expression defines immunosuppressive subsets of tumor-associated macrophages | Macrophages Maintain Epithelium Integrity by Limiting Fungal Product Absorption
